Organism: Macaca mulatta
Source: Gene Ontology annotations
Aspect: biological process
Evidence codes: IEA electronic annotation

Genes annotated directly (1):
- RAMP3 (receptor activity modifying protein 3): involved in, IEA

GO term: G protein-coupled receptor signaling pathway involved in heart process
An G protein-coupled receptor signaling pathway which contributes to a circulatory system process carried out by the heart.
Identifier: GO:0086103
Synonyms: G-protein coupled receptor signaling pathway involved in heart process; G-protein coupled receptor signalling pathway involved in heart process; GPCR signaling pathway involved in cardiac process; GPCR signaling pathway involved in heart process
Parent terms: is a G protein-coupled receptor signaling pathway; part of heart process
